Organism: Homo sapiens
Source: Comparative Toxicogenomics Database

Marker or mechanism genes (11):
- AK1 (adenylate kinase 1): PMID 23676220
- ARHGAP29 (Rho GTPase activating protein 29): PMID 17488656
- CCND1 (cyclin D1): PMID 22383795, 26174628
- CTNNB1 (catenin beta 1): PMID 18787224
- EIF4E (eukaryotic translation initiation factor 4E): PMID 17148679
- EIF4EBP1 (eukaryotic translation initiation factor 4E binding protein 1): PMID 17148679
- GSK3B (glycogen synthase kinase 3 beta): PMID 18787224
- MTOR (mechanistic target of rapamycin kinase): PMID 17148679
- PIK3CD (phosphatidylinositol-4,5-bisphosphate 3-kinase catalytic subunit delta): PMID 23676220
- WNT10A (Wnt family member 10A): PMID 18787224
- WNT3 (Wnt family member 3): PMID 18787224

Disease: Lymphoma, Mantle-Cell
Identifier: MESH:D020522
